Organism: Homo sapiens
Source: miEAA, miRWalk GO mature

microRNAs (21):
- hsa-miR-17-3p
- hsa-miR-26b-5p
- hsa-miR-484
- hsa-miR-128-3p
- hsa-miR-30a-5p
- hsa-miR-877-3p
- hsa-miR-361-5p
- hsa-miR-101-3p
- hsa-miR-193b-3p
- hsa-miR-183-5p
- hsa-miR-106b-3p
- hsa-miR-125b-5p
- hsa-miR-16-5p
- hsa-miR-106b-5p
- hsa-miR-423-3p
- hsa-miR-10a-5p
- hsa-miR-7-5p
- hsa-let-7b-5p
- hsa-miR-99a-5p
- hsa-miR-378a-5p
- hsa-miR-21-5p

microRNA set: GO0006479 protein methylation
